Disease: familial febrile seizures 4
Species: Homo sapiens
Database: Alliance of Genome Resources disease annotations
Description: A familial febrile seizures that has material basis in heterozygous mutation the ADGRV1 gene on chromosome 5q14.3.
Identifier: DOID:0111305
Synonyms: familial febrile convulsions 4; FEB4
Parent terms: is a familial febrile seizures
Evidence codes: IAGP association of genotype and phenotype

Associated genes (1):
- ADGRV1 (adhesion G protein-coupled receptor V1): implicated, IAGP
